Organism: Homo sapiens
Source: ChEA3, ARCHS4 co-expression library
Content: the 300 genes whose expression follows the factor's most closely across public RNA-seq samples

Co-expressed genes (300):
B2M, SP140, ACAP1, NLRC3, SP110, SP100, TMC8, CYTH1, TRIM22, LCP2, PTPRC, ANKRD44, CD37, DOCK8, PCED1B, HCLS1, TRAF3IP3, HLA-E, IKZF1, TRIM38, GMFG, AKNA, ARHGAP15, INPP5D, BTN3A1,
ARHGDIB, IL2RG, GVINP1, ARHGEF1, RCSD1, ZC3H12D, IL7R, PSD4, YWHAE, CD53, FYB1, TBC1D10C, RASGRP2, CCDC88B, RASAL3, FGD2, ARHGAP45, STK10, SCML4, CD247, SLC25A45, ARHGAP30, TMC6, LIMD2, CD3E,
RASSF5, IRF1, ETS1, PARVG, BTG1, SASH3, WIPF1, LAT, NIBAN3, MX2, DOCK10, ITGAL, GPSM3, C5AR2, CASP8, SLFN12L, IL10RA, ZAP70, CDC42SE2, RHOH, IL12RB1, CYTH4, RAC2, CD28, FLT3LG,
IL16, PIK3CD, CYTIP, P2RY8, PCSK7, SEPTIN1, PSMB9, MAP4K1, DOCK2, CDC42BPB, DEF6, YWHAG, ZNF101, PRKD2, FCMR, PLEKHM1P1, SYTL1, PTPN6, SFI1, FGD3, PIK3IP1, PTPRCAP, NLRC5, EVI2B, FMNL1,
LAPTM5, IL4R, ELF1, SELL, CXCR4, CYLD, MEFV, TCF23, RNF166, TUBB, VAV1, SLFN5, TCF7, TSLIG3C, ARHGAP4, STK4, TAP1, DAZAP2, HELB, BCAS4, TOMM20, ITGA4, FCRL1, NLRP1, CIITA,
CNR2, APBB1IP, ARPC2, CD52, PSMB8, ITK, AHCY, CLEC2B, JAK3, RILPL2, XAF1, NT5DC2, LSP1, MYO1G, LCP1, ADCY7, FAM78A, TSC22D3, IPO7, ARHGAP25, NLRP12, IRF9, CFLAR, SELPLG, CARD11,
GSTK1, RPL36AP41, KLHL6, CORO1A, TRABD2A, JPT2, GIMAP1, ZNF664, ERAP2, RAD23B, WHAMM, DAB2IP, CA5B, CD96, LY9, CLN3, CASP4, AP4S1, PTPN7, HLA-H, TNFAIP3, CD6, NCKAP1, ZNFX1, GBP2,
CKAP5, RNF125, CTNNA1, SCIMP, MORN3, ACLY, EVL, PARP15, PSME1, CRLF3, TRAC, RNF149, NFE2L1, TAGAP, IPO5, TRAT1, MYH10, TRIM73, PHF11, ADGRE5, BIN2, ZBP1, KLF2, APP, CCDC69,
PLCB2, DENND1C, CA5A, CATIP, LPXN, CD5, STK17B, MBNL1, APOL6, CARD8, SMAP2, SNX20, STAT6, ATM, FCRL2, CGAS, TNFRSF1B, UBA7, IFI16, CMTM4, CCDC88C, CAPRIN1, PSMB10, CLEC2D, LMNB2,
KLF6, PSTPIP1, SPN, SREBF2, GTF2IRD2, CORO7, DDX60L, OR7D2, RIN3, SERBP1, SLC24A4, P2RX4, DPEP2, ADGRE2, USP5, SSRP1, SLC26A8, DAG1, LILRB1, NFKBIA, SLAMF6, SEMA4D, CHFR, CD7, MED18,
LAIR1, LRRFIP1, NMI, CLTC, LARP1, FKBP4, CLEC7A, GTF3C1, GBP4, CD74, GSDMD, SCRN1, POLD4, B4GALT2, NUGGC, TRBC1, MOB3A, JAK1, AGAP1, RBFOX2, MLEC, TXNIP, AKAP13, AOAH, JAML,
SNX29P2, CCR4, RAB42, AP2B1, HDLBP, AP1G2, MARCKSL1, ERN1, MR1, NLGN2, U2AF1L4, SIT1, BTN3A3, TLCD2, NUCKS1, CD48, ARF3, SSH2, PARP14, LCK, FLI1, IRF2, PYHIN1, GMIP, TMEM266

Transcription factor: SP140L (SP140 like nuclear body protein)
